GO term: RNA lariat debranching enzyme activity
Species: Caenorhabditis elegans
Database: Gene Ontology annotations
Description: Catalysis of the hydrolysis of branched RNA structures that contain vicinal 2'-5'- and 3'-5'-phosphodiester bonds at a branch point nucleotide.
Identifier: GO:0008419
Parent terms: is a RNA endonuclease activity producing 5'-phosphomonoesters, hydrolytic mechanism
Aspect: molecular function
Evidence codes: IBA biological aspect of ancestor; IEA electronic annotation; ISS sequence or structural similarity

Genes annotated directly (1):
- dbr-1 (Lariat debranching enzyme): enables, ISS; IBA; IEA
